Mature luminal cell, Breast
Homo sapiens, CellMarker 2.0

Cell Ontology: CL:0002326
Papers: A single-cell RNA expression atlas of normal, preneoplastic and tumorigenic states in the human breast. The EMBO journal 2021 (PMID 33950524)
Tissue: Breast
Condition: normal

Marker genes (3):
- ESR1 (estrogen receptor 1): experiment (PMID 33950524)
- FOXA1 (forkhead box A1): experiment (PMID 33950524)
- PGR (progesterone receptor): experiment (PMID 33950524)
